L-glutamate N-acetyltransferase activity, acting on acetyl-CoA as donor
Mus musculus, Gene Ontology annotations

Catalysis of the reaction: L-glutamate + acetyl-CoA = N-acetyl-L-glutamate + CoA + H+.

Identifier: GO:0004042
Synonyms: acetyl-CoA:L-glutamate N-acetyltransferase activity
Parent terms: is a L-amino-acid N-acetyltransferase activity
Aspect: molecular function
Evidence codes: IBA biological aspect of ancestor; IDA direct assay; IEA electronic annotation; ISO sequence orthology

Genes annotated directly (1):
- Nags (N-acetylglutamate synthase): enables, IDA PMID:12049647; IEA; IBA; ISO
